# platelet-derived growth factor alpha-receptor activity

Organism: Bos taurus
Source: Gene Ontology annotations
Aspect: molecular function
Evidence codes: IBA biological aspect of ancestor; IEA electronic annotation

Combining with platelet-derived growth factor isoform PDGF-AA, PDGF-BB or PDGF-AB to initiate a change in cell activity.

Genes annotated directly (1):
- PDGFRA (platelet derived growth factor receptor alpha): enables, IEA; IBA

Identifier: GO:0005018
Synonyms: alphaPDGF receptor activity; PDGF alpha-receptor activity
Parent terms: is a platelet-derived growth factor receptor activity
